# resistance to chlorpromazine

Organism: Schizosaccharomyces pombe
Source: PomBase single-locus phenotype annotations

An increased chemical resistance phenotype observed in the vegetative growth phase of the life cycle in which cells grow in the presence of a higher concentration of chlorpromazine than normal.

Genes whose perturbation gives this phenotype (1):
- pyk1 (pyruvate kinase): pyk1-T343A (amino_acid_mutation, Not assayed or wild type, cell growth assay) PMID:32319721

Identifier: FYPO:0007372
Synonyms: resistance to chlorpromazine during vegetative growth; resistant to chlorpromazine
Parent terms: is a increased resistance to chemical during vegetative growth
